Organism: Homo sapiens
Source: Enrichr library ProteomicsDB 2020
Set type: proteins with high abundance in a cell line or tissue by mass spectrometry
Resource: https://www.proteomicsdb.org/

Genes (1101):
DYSF, GIMAP7, COMMD6, UBASH3B, LEF1, SLC44A1, CAAP1, COX8A, CCDC97, NAXD, MMRN1, CEP57, SPTA1, MEFV, CCDC9, RAB6A, BANK1, HRNR, TRAPPC9, CPSF1, SRSF11, JMY, NID1, RAB11FIP3, NOVA2,
OSBPL7, GRK6, IQGAP2, TSC1, ARFGAP2, PLAUR, PITHD1, ARHGEF18, MFN2, RAPGEF1, RHOH, ARHGAP1, SIAE, MAD2L1BP, MINK1, NCK1, HIBCH, HNRNPUL1, DPP4, ZNF800, CRELD1, DOCK5, ENGASE, PRG2, DOK2,
FAAP100, MTSS1, SMAD2, CD2, FRMD4B, MANSC1, NCKAP1L, CCNYL1, MBD1, MAN2C1, EEIG1, CHAMP1, MLST8, KHNYN, PIGN, MED29, LASP1, GNPAT, GIMAP5, TBX3, STX17, BCLAF1, CD99, XRN1, SIK3,
GAS2L1, GNA14, PGK2, PRKACB, BOD1L1, PYURF, PRKAG1, MPHOSPH8, XYLT2, WIPF1, ITSN2, ARMC8, CEBPB, PDCD7, PRCP, PROS1, EMC6, SIK2, PLGRKT, SS18L1, ITGAM, ARAP1, FCGR2B, EPB41, HINT3,
PPM1B, ROGDI, PBRM1, MED27, TRIM41, GAS7, MPIG6B, CAMK4, KDM2A, SIGIRR, AKAP8L, LOXL3, TMEM245, RNF34, SLMAP, SAMD9, KIAA1191, GALK1, USP47, PDLIM7, SSBP3, RBM22, CCDC88A, RALGAPA2, MCU,
GPD1L, CPPED1, IRF2BP1, DENND4B, CTSG, SLC25A35, PURB, PHKB, SNX14, IRAK4, STS, ZBTB2, ATP11A, FDX1, NLRX1, PPIG, SPECC1, ARHGAP39, DAGLB, PLD4, REST, SMARCA2, GNG5, MED30, IL16,
PECAM1, GMPR, PNISR, CISD3, CASP4, OSBPL2, HDAC3, ASAP1, C1orf198, RASSF2, ZNF512B, PIK3CG, FN3K, DPP8, DNTTIP1, ZNF146, EML4, INPPL1, ATL1, ROCK1, SMC1A, SPPL2A, WDR44, HEATR5B, CEP128,
SUPT7L, PCYT2, HACD2, PRF1, MSRA, POLR2C, CMAS, SLAMF6, PIP5K1C, CXCR4, RYR1, OVCA2, AGO2, FYN, AFAP1, CDKN2AIP, ZNRF2, MAOB, CA5B, DPP7, RPS6KA1, HSDL1, BCR, RASA3, CST3,
SUCLA2, CXCL12, VPS18, FBP2, FLOT2, APOH, TAOK3, VPS13C, TTC21B, PLBD1, RAB33B, SPN, METTL9, ATE1, SPG21, VPS16, TBC1D10A, PDE5A, TEP1, CD55, CARD16, LDLRAP1, ALOX5AP, PRKG1, ELMO2,
PPP2R5A, DACH2, UBA3, MICAL3, OPHN1, PEAR1, RPAIN, SNTB1, LRCH4, TSPAN31, NCK2, VTN, HECTD3, DIDO1, INPP5A, RSU1, TNRC6A, PNKP, ING4, SNX9, ZFAND2B, ING5, RAI1, KNG1, FGD3,
ORM1, SAP130, TOR1AIP2, MSL1, STAT5B, TUBB1, KIF2A, EVI5, PRKCB, MESD, MMP9, RPP38, MTHFS, SZT2, TAF15, ATG12, CR1, CCDC59, EMC10, APBB1IP, SUSD1, TGOLN2, METTL16, KAT7, INPP5K,
GRB2, CLYBL, UBE2D3, IGF2, BARD1, GC, SLC9A6, GPR108, SCAMP2, TIPE2, PTDSS1, TSTD1, CDC42EP3, EFEMP1, NAAA, ZNF740, VAMP8, IMPA2, STEAP3, STON2, SELP, ATP2A3, CSTA, CD7, PRKAR2B,
AKNA, CNP, EGF, APAF1, CNOT2, TBCK, RUNX1, CA1, ARHGEF1, ARHGAP26, MEPCE, PDPR, NEDD1, QSOX1, CHMP1A, ZMYND11, ACIN1, PHRF1, KCTD18, ATP2C1, LIX1L, IKBKG, CPT1A, SMAP2, LRP1,
TACC3, AGTPBP1, EPC1, NR2C2, GGA1, TACO1, CD5, ANK1, MAPKAPK2, SIKE1, AMPD2, IFNGR1, CMIP, INPP4A, PPP1R11, ATP11B, TLR2, TC2N, SEPTIN5, RNF14, EHMT2, UTRN, PEPD, LEMD2, PRUNE2,
IWS1, SELENOF, KRT78, BRCC3, ZZEF1, ATP6V1G1, POLI, NCOR1, EXOC8, GP1BB, DNAJB2, RAE1, NRBP1, STK39, TUT4, TMCC2, ALDH5A1, DIAPH1, IL17RA, CD69, RNPS1, SMTN, PTGS1, CEP250, DTX3L,
PTGR2, STRN4, RANGRF, BPI, ITPRIP, RBMXL1, CD63, HCK, GIMAP8, TMX3, SNX17, SPAST, VTI1B, STX7, ETV2, GLIPR1, TARS3, MLC1, TXNL4B, DOK1, PCLO, CD14, SNAP23, ERCC5, TOR1AIP1,
JAK1, ATAD2B, NBEAL2, RHBDF2, SELL, EMILIN1, SERPINA3, HMGN4, THBS1, SREBF2, CWF19L2, RPS6KA4, FCER1G, MTIF3, PHF2, CYB5R4, TOM1L2, CEP170, SLAIN1, RSRC1, RABGAP1, TECPR1, DDAH2, QKI, YOD1,
PPP3CA, CYTIP, JAK3, TAF12, ITGA5, TDP1, ABT1, DHRS7, PRKRIP1, ARSB, LMF2, ATXN3, AKAP13, IKZF1, UIMC1, MTMR12, AGO1, ITGB8, PPP1R12C, PPBP, FKBP8, DGUOK, TIA1, CASZ1, RBSN,
RAP1B, PLXNA2, TCOF1, AGPAT1, COPS4, DGKZ, TRAF3IP3, BIN2, MPC1, NDEL1, PCNT, ZC3H4, PPP1R3E, BAG4, UBA7, LMTK2, CDK3, PBXIP1, ITPKB, TCF20, SNX30, ACOT1, SKAP1, LEPROT, CBFB,
ERAP2, PRKAB2, MICU1, PPCS, BTN3A3, PRKAR2A, A1BG, GMEB2, MAST4, YES1, CHKB, DENND3, MCEE, RTN4IP1, LCP2, MORC3, GLIPR2, GALT, WDR24, TAOK1, MMUT, KCMF1, NUMBL, SLC35B2, PKN1,
H1-10, ZKSCAN1, UBR2, GBP5, ATG5, LMBRD2, CD163, ACYP2, TRERF1, ANK3, RALGAPB, PPP1R21, BICD2, APPL2, FGFR1OP2, PTPN9, PDLIM2, NIPBL, CRLF3, SUPT3H, TSR3, POLR2I, DCTN6, PRAM1, PSTPIP1,
ABLIM3, POU2F2, CHMP2A, CFB, LZTFL1, CPNE2, HMOX1, MRGBP, TRAPPC8, ARHGAP25, GPRIN3, HOOK3, DBNL, FLII, AGPAT3, PHF14, VAV3, GGPS1, FIG4, PGS1, GCC1, DAPP1, DNLZ, VAPB, DMAC2L,
SBF1, TTC33, UPRT, CLEC1B, NECAP2, ABHD16A, ACP2, SGSH, CCDC88B, MORF4L1, COMMD9, ZNF22, PPP1R18, STK17B, SLC17A5, NID2, ACP3, TADA2B, CLDN5, PPP1R12A, TBC1D10B, HMGN1, SLK, PLCB2, TMLHE,
PPP6R2, GGA3, NMT2, MYCT1, GNAZ, STRN, CYRIA, CC2D1B, PLEKHO1, BLTP2, C3, FLYWCH2, FAM76B, PANK2, HBB, ZNF830, FAM174A, TGFBRAP1, SFT2D2, CAMK2G, TBC1D15, SCPEP1, USP19, GNL1, SLU7,
VPS8, BST1, FGG, SNIP1, NIT1, SIN3A, TBC1D1, DENND1A, AMBP, RGL2, MEMO1, ENDOD1, STXBP5, TBCB, CD72, ANGPT1, VWF, PACS1, PPM1F, VPS13A, ATM, MTMR1, EHBP1L1, VCPIP1, TIMCC,
FHL3, HS1BP3, STAB1, NUMA1, STX4, PPDPF, EXOC1, STX18, CHMP2B, RAB27A, RGS14, DNASE2, MIER1, F2RL3, MNT, ARRB1, ARHGAP4, MFSD6, CD247, SRCAP, PPCDC, ARHGAP18, WDR83, TSC22D4, LILRB1,
MLLT6, BCAP29, FBXW2, MAX, WASF2, PLRG1, USP40, TRIM38, ITPR1, CASP1, ACO1, PLXDC2, TAF1, ELP4, JAK2, UNK, ADCY6, LENG1, RNASEL, RBM15, ATG2B, SPNS1, TRAPPC10, WIZ, ALDH9A1,
BAP18, RAB6B, UACA, EEIG2, ARMC1, TOR4A, CARD8, FCHO1, CLTB, NFATC2, DCP2, SCARF1, CTBS, PPIP5K2, EPDR1, PPP2CB, EIF2B4, UBXN6, PYHIN1, TOM1, BBC3, HAUS4, AXIN1, CPEB4, AHCYL2,
MLF2, LHPP, PHF21A, PLG, ARHGAP6, SPTB, PMF1, NFATC3, CAMP, CSNK1D, TK2, SH3GL1, LRRC8D, IGSF8, HIRIP3, BUD31, RGS3, BPGM, FAM76A, CNOT3, RAB29, TYMP, MYO18A, CYTH2, DNAJB6,
NOSIP, GZMA, PKHD1L1, DMTN, OXR1, KLHL36, THYN1, PCTP, PHKA1, BCL2, C9, ITGB2, CTSW, FAM117B, NEK7, NFKBIA, MAN2A2, BCOR, CHCHD7, FLI1, FES, PXK, TRIP11, RHOF, PHF1,
FGD2, ANKRD13A, MAP2K6, NME6, APOB, PDP1, CLCN7, VAV1, DBN1, EXOSC2, TGFB1I1, RTCA, FKBPL, FN3KRP, ROCK2, THEMIS, SLC4A1, ZNF185, GTPBP2, CBR4, RPRD2, PHF12, ODF2, NMNAT3, APOL3,
HTATSF1, SLC30A9, SLC6A6, CTCF, TPCN1, VAMP4, GZMK, TRIM58, APOBR, CNST, GUCY1B1, SIRPA, TMX4, PRKCQ, FBXL20, BPTF, TNRC18, SLC33A1, PLA2G4A, PDRG1, PHYKPL, TNFSF13B, FAM107B, MET, UPF2,
PADI4, REPS2, PRP4K, HDDC3, MRPL55, DPAGT1, RCSD1, KDM6A, SUMF1, STX11, NDUFS8, PIGQ, TRRAP, RAB30, PSTPIP2, TRIP12, EOGT, EXOC3L4, PHACTR2, CNTRL, TAPT1, XPC, RBL2, ZNF148, DENND4C,
GRIPAP1, LYN, CDC42BPB, CCS, USP24, TSPAN9, RCHY1, FLOT1, HDAC7, TSC22D3, INTS12, TNRC6C, CAMK1D, ARSA, RPS6KA5, AHDC1, RAB37, ISCA2, ARHGAP45, MADD, CSGALNACT2, LRRC8C, TAF6, SERPINB8, EXOC3L2,
PDE3A, C2CD2L, LAGE3, HP, RAB22A, PPIL2, SRSF4, SCAMP3, USE1, RBCK1, VCAN, P2RX4, PARVB, DUSP22, NHLRC2, ESAM, RPS6KA3, RAP1GAP2, MICAL1, DAAM1, NSD3, YTHDC1, TMBIM1, MIEF1, MBP,
PTPN12, FAM20B, ZNF143, PNKD, C1orf174, IL2RG, JAM3, SLFN5, RBMX2, LENG9, RAP2B, TSSC4, DGKQ, TACC1, PARP10, PTGIR, UNC45A, SYTL1, CEP135, TMEM179B, TCIRG1, AZU1, NOP10, RBX1, CARD11,
RNF113A, CDKN1B, ZC3H14, ATP6V1B2, DEF6, SHTN1, TTR, BACH1, HARS2, RPS4Y1, NUDT2, WDR37, PCF11, SIGLEC9, WTAP, LATS1, PHF3, ABLIM1, SP4, MPO, UBE3A, VKORC1L1, NADK, LIME1, NIN,
LPGAT1, ALG1, SPTBN4, LIMD2, EIF4H, DOK3, POC5, GNB4, VEZF1, ECHDC3, STARD13, TMEM43, LTBP1, WDR13, PLA2G12A, PRPF38B, TXNIP, PTK2, FCF1, TXNRD2, IRAG1, PDGFA, NFATC1, ANO6, C19orf25,
PLEKHM2, SLC39A7, PAG1, DPH2, RDH14, FOXK1, MYO1F, CAST, GTF2IRD1, CST7, UBAC1, ITGAX, SLC16A7, GRN, GIMAP1, NEXN, DNM1L, ZNF609, PTPN7, ZAP70, NFRKB, NAIP, CWF19L1, GBA2, UBR1,
PPP1R2, PPP1R3D, STXBP2, SYK, RAB3C, GLYR1, CFDP1, RNF31, SNRPB, PDLIM5, CHMP7, NDUFB5, CASS4, PAAF1, GRK5, ADD1, INO80E, IDUA, NQO2, MAGED2, STK32C, RGS18, ARAF, RAB27B, KCTD12,
LARP6, DUS1L, MBD4, ADD3, BRD8, HDAC6, MTMR9, SENP6, ABCB1, EML3, RBM6, FHOD1, CRBN, VKORC1, CFH, GNG11, LTF, SYNE1, F2, AIF1, KSR1, CSPP1, TRIM65, RIN3, CWC15,
MBLAC2, MYO5A, COG1, VWA5A, AHCYL1, NUMB, ALDH16A1, ATP2B4, APOD, OPTN, SLAIN2, NDUFB4, GCC2, LYST, FGA, PURA, PHF20L1, NDUFB8, CD6, ADARB1, HEBP2, RBBP5, HMGN2, SLC44A2, ACTR5,
ICAM2, TTYH3, DMXL1, UBE2F, C19orf33, GPATCH8, CHMP1B, BIN1, TOLLIP, GP9, ABCB6, EMC8, GPX4, PTPRC, DOCK11, PRKCA, APPL1, MFF, RUFY1, ADAT1, OSBPL8, DGKA, MOB3C, ILK, ATXN2,
ZNF512, PFDN1, GBP2, RHEB, TBC1D24, PHPT1, CCDC91, HK3, RASA2, CBFA2T2, FCN1, TES, RBM7, APP, ELOVL7, NDUFV3, RCOR3, MGMT, MAST3, USF2, CDC37L1, CROT, SERF2, ALAD, RGCC,
FBXO11

Set: Hematopoietic PBMC BTO:0001008 234 replicate02-1
